Set: Precursor T-cell acute lymphoblastic leukemia ORPHA:99861
Species: Homo sapiens
Database: Enrichr library Orphanet Augmented 2021
Set type: genes associated with a disease
Resource: http://www.orphadata.org/

Genes (123):
UBTF, SMC1A, BAZ2A, CHAF1A, MYB, TCERG1, ILF3, SF1, HNRNPL, STIL, RRP1B, DIDO1, SFPQ, MTA2, ANAPC1, LMNB1, LBR, CTCF, SMARCC1, KPNB1, BCOR, TET3, NCAPD3, CNOT6, XPO1,
TLX3, SF3B3, EIF2S3, HNRNPD, NUP214, NUP153, BCR, TMPO, SPEN, CDKN2A, SET, NUP160, PAXIP1, PRKDC, TAF4, NCAPD2, TCF3, RFWD3, CDK12, MED1, TRB, SALL2, TAL1, EWSR1, SETDB1,
FANCI, CHD4, XPO5, PHF8, DNMT1, KDM3B, ABL1, EEF2, ACIN1, DDX39B, POLE, FANCD2, CPSF6, NUP50, RBMX, RCC2, POM121, PICALM, INCENP, HNRNPU, HNRNPH1, ARHGAP19, POLA1, TOPBP1, HEATR1,
TRA, ZBED4, MDC1, KHDRBS1, SIN3A, NUP188, TRRAP, PRPF8, TRD, USP7, UBAP2L, HNRNPA1, BRD2, DHX15, TCL1A, CNOT3, PDS5A, BRPF1, TRG, PRRC2A, SNRNP200, NONO, DDX12P, MCM3AP, MYC,
DDX11, SMARCD1, TCF20, ZBTB39, DDX42, CHD8, SON, MCM7, DDX3X, ANP32A, HNRNPUL1, CNOT1, HCFC1, FLT3, NUP205, RBM12, DHX9, TLX1, KNTC1, MLLT10, ZBTB16, SCAF4, TPR
